3'-5' RNA helicase activity
Homo sapiens, Harmonizome dataset GO Molecular Function Annotations 2025

Catalysis of the unwinding of an RNA helix in the direction 3' to 5'. (Gene Ontology, GO_0034458)

Link: http://amigo.geneontology.org/amigo/term/GO:0034458
Set type: molecular function
Association: gene-molecular function associations from curated gene annotations
Measurement: association by literature curation

Genes (7):
AQR YTHDC2 SUPV3L1 DHX38 DHX40 SKIC2 DHX9
